Organism: Mus musculus
Source: miEAA, GO Annotations indirect mature

microRNAs (47):
- mmu-miR-3470b
- mmu-miR-466f-3p
- mmu-miR-185-5p
- mmu-miR-124-3p
- mmu-miR-466q
- mmu-miR-1199-5p
- mmu-miR-152-3p
- mmu-miR-34b-5p
- mmu-miR-466m-3p
- mmu-miR-206-3p
- mmu-miR-128-3p
- mmu-miR-5116
- mmu-miR-1943-5p
- mmu-miR-129-5p
- mmu-miR-24-3p
- mmu-miR-329-3p
- mmu-miR-541-5p
- mmu-miR-19a-3p
- mmu-miR-7b-5p
- mmu-miR-669c-3p
- mmu-miR-692
- mmu-miR-882
- mmu-miR-223-3p
- mmu-miR-17-5p
- mmu-miR-342-3p
- mmu-miR-136-5p
- mmu-miR-3473a
- mmu-miR-148a-3p
- mmu-miR-301a-3p
- mmu-miR-684
- mmu-miR-301b-3p
- mmu-miR-19b-3p
- mmu-miR-425-5p
- mmu-miR-488-3p
- mmu-miR-883b-3p
- mmu-miR-1a-3p
- mmu-miR-467f
- mmu-miR-377-3p
- mmu-miR-148b-3p
- mmu-miR-466o-3p
- mmu-miR-362-3p
- mmu-miR-883a-3p
- mmu-miR-130b-3p
- mmu-miR-672-3p
- mmu-miR-365-3p
- mmu-miR-324-3p
- mmu-miR-130a-3p

microRNA set: monoatomic ion channel activity (GO:0005216)
